3'-5'-DNA exonuclease activity
Drosophila melanogaster, Gene Ontology annotations

Catalysis of the sequential cleavage of mononucleotides from a free 3' terminus of a DNA molecule.

Identifier: GO:0008296
Synonyms: 3'-5' exodeoxyribonuclease activity; 3'-5'-exodeoxyribonuclease activity
Parent terms: is a 3'-5' exonuclease activity; is a DNA exonuclease activity, producing 5'-phosphomonoesters
Child terms with annotated genes: single-stranded DNA 3'-5' DNA exonuclease activity (8); double-stranded DNA 3'-5' DNA exonuclease activity (4)
Aspect: molecular function
Evidence codes: IBA biological aspect of ancestor; IDA direct assay; IEA electronic annotation; IMP mutant phenotype; ISS sequence or structural similarity; NAS non-traceable author statement

Genes annotated directly (8):
- CG3165 (uncharacterized protein): enables, IBA
- CG3358 (uncharacterized protein): enables, IBA
- PolG1 (DNA polymerase gamma subunit 1): enables, IDA PMID:10506144; IDA PMID:15537632; IMP PMID:26554610; IDA PMID:7499423; 1 more
- PolE1 (DNA polymerase epsilon subunit 1): enables, IDA PMID:15135399; IDA PMID:9016770
- mre11 (meiotic recombination 11): enables, IEA
- PolA1 (DNA polymerase alpha subunit 1): enables, IDA PMID:3112771; IDA PMID:3129427
- Rad9 (Rad9): enables, ISS
- PolD1 (DNA polymerase delta subunit 1): enables, IDA PMID:1360647; IDA PMID:7907087; IDA PMID:8415662; IBA

Complexes and other annotated entities (4):
- Mitochondrial DNA polymerase gamma complex: enables, NAS PMID:15537632
- MRN double-strand break repair complex: enables, NAS PMID:33556205
- DNA polymerase epsilon complex: enables, NAS PMID:31933406
- DNA polymerase delta complex: enables, NAS PMID:31100062

Further genes annotated to more specific terms (7):
- Exd2 (Exonuclease 3'-5' domain-containing 2)
- Snp (Snipper)
- Gen (XPG-like endonuclease)
- Rrp1 (Recombination repair protein 1)
- Nbr (Nibbler)
- hdm (hold'em)
- WRNexo (WRN exonuclease)
